Organism: Homo sapiens
Source: Human Protein Atlas

Genes (219):
AARD, ADARB2, ADCY8, ADGRV1, ADORA1, AQP2, AQP5, AQP6, ARHGEF38, ATP13A5, ATP1B1, ATP2A3, ATP6V0A4, ATP6V1B1, B3GALT5, BHLHA15, C10orf90, C2orf72, C9orf152, CCDC160, CCDC24, CEACAM1, CEACAM5, CEACAM6, CELF5,
CFTR, CHD9NB, CHDH, CHRM1, CHRM3, CHRNA2, CKMT2, CLCNKA, CLDN10, CLDN3, CLDN7, CLGN, CPEB3, CRACR2A, CRACR2B, CRISP2, CRISP3, CRISPLD1, CYP3A7, DCD, DNER, DTNB, EDAR, EGF, ELAPOR1,
ELF5, EN1, ENTREP1, EPCAM, EPHA7, EPHX4, ERBB4, ERN2, ESRRG, ETV1, EXTL1, EYA2, F5, FAM174B, FAM221B, FAM81A, FBXO2, FGFR4, FMO5, FOLR1, FOXA1, FOXI1, FRZB, FUT9, FZD1,
GABRG3, GABRP, GJC3, GLP1R, GNG7, GOLT1A, GOT1, GPR12, GRB14, GRIA2, GRIN1, HCN2, HOMER2, HOXC12, HS3ST4, IGSF5, IQGAP2, ITPRID1, KCNK5, KCNN4, KCTD14, KLHL32, KRT18, KRT19, KRT7,
KRT8, LACRT, LHFPL7, LMX1B, LRRC26, MAL, MAP6, MAPK4, MEGF10, MELTF, MMP7, MSLN, MUC5B, MUC7, MYBPC1, NALCN, NCALD, NDRG2, NEDD4L, NEURL3, NPY1R, NPY5R, NRG3, NSUN7, NWD1,
OBP2A, OBP2B, ODAD3, OLIG1, OPRPN, OTX1, OXGR1, PACSIN1, PADI2, PDE11A, PDE9A, PDK3, PGCKA1, PIP, PIP5K1B, PLA2R1, PLCH1, PLEKHB1, PLEKHD1, PLEKHH1, PLEKHS1, PPARGC1A, PPP1R1B, PROM1, PRR15L,
PRR4, PTH2R, QDPR, RAB19, RAP1GAP, RHPN2, RIMS1, ROPN1B, RUNX3, SACK1E, SCGB1D2, SCGB2A1, SCGB2A2, SCGB2B2, SCGB3A1, SFRP1, SHANK2, SHC4, SHROOM3, SIGLEC15, SLC12A2, SLC13A2, SLC14A1, SLC1A5, SLC26A2,
SLC2A4, SLC44A4, SLC4A11, SLC60A1, SLC9A4, SMIM1, SMIM22, SNCA, SNORC, SOX10, SOX8, SPAG6, SPDEF, STAC2, STK32A, STK39, STPG4, SYCP1, SYNE4, SYT13, TBX3, TCEAL6, TESC, TFCP2L1, TFDP3,
TMC4, TMEM139, TMEM210, TMEM213, TMPRSS2, TMPRSS3, TOX3, TRPV4, TTC6, TTYH1, UGT8, VAX2, VWA5B1, WDR72, WFDC10B, WFDC3, YBX2, ZCCHC2, ZG16B

Gene class: Skin - Eccrine sweat gland cells (cell type enriched in tissue)
